Organism: Homo sapiens
Source: GeneSigDB
Tissue: Ovarian
Study organism: Human
Platform: Custom cDNA Array
Source paper: PMID 16144934, Table31

Genes (71):
ZDHHC9 WBP4 TREML1 CHD7 NEUROD2 ETF1 RARRES2 RBBP8 AEBP1 TSPAN4 C4A TOP2A USP1 GATAD2A GTPBP4 CBX3 ITPR2 SOS1 ESF1 PPFIA3 WASHC3 PROK1 RHPN2 MTPAP TPR
ERBB3 PCF11 EFEMP2 EFCAB14 EML4 PRKCI RPS15 WHRN UBR5 TMCC1 NCOA6 LELP1 MSH2 AFTPH PLAAT1 CTSD MMP2 ANKRD27 DCHS1 ZNF71 XRN1 GUCY1B1 GYPC RBM12B MKRN1
NCAPD2 UBE4B ZNF644 SRSF3 PMM1 FADS2 SEMA3A BCL2L11 LPAR6 SORBS3 NBL1 STK38 NBN CHI3L2 PSME4 EIF2AK2 SRI ZNF148 SLC25A37 SOX12 RBM39

Signature: Ovarian_Jazaeri05_81genes
Table 3. Genes differentially expressed betweenprimary chemoresistant and primary chemosensitive ovarian cancers (P < 0.001) *IMAGE IntegratedMolecularAnalysis of Genomes and their Expression Consortium clone (http://madb.nci.nih.gov/CR_query.shtml). cFold difference in geometric means of chemosensitive tumors (numerator) compared with chemoresistant tumors (denominator
